Disease: multiple mitochondrial dysfunctions syndrome 6
Species: Xenopus laevis
Database: Alliance of Genome Resources disease annotations
Description: A multiple mitochondrial dysfunctions syndrome that is characterized by hypotonia, inability to walk, poor speech, intellectual disability, and motor abnormalities, such as ataxia, dystonia, and spasticity with onset in early childhood and has material basis in autosomal recessive homozygous or compound heterozygous mutation in the PMPCB gene on chromosome 7q22.
Identifier: DOID:0070332
Synonyms: MMDS6; PMPCB-related condition; PMPCB-related mitochondrial disorder
Parent terms: is a autosomal recessive disease; is a multiple mitochondrial dysfunctions syndrome
Evidence codes: IEA electronic annotation

Associated genes (2):
- pmpcb.S (peptidase (mitochondrial processing) beta S homeolog): implicated via orthology, IEA based on PMPCB (Hsa)
- pmpcb.L (peptidase (mitochondrial processing) beta L homeolog): implicated via orthology, IEA based on PMPCB (Hsa)
